organelle organization (GO:0006996)
Drosophila melanogaster, FlyEnrichr library GO Biological Process GeneRIF

Set type: genes linked to the term through PubMed papers that mention both

Genes (11):
ari-1, Atf3, cnn, Ctps, Dref, Fhos, Fife, Iswi, Lkb1, park, Rab4
